# NONHSAG017565

Organism: Homo sapiens
Source: miEAA, NPInter mature

microRNAs (34):
hsa-miR-106a-3p, hsa-miR-106b-3p, hsa-miR-130a-3p, hsa-miR-143-3p, hsa-miR-145-3p, hsa-miR-181b-3p, hsa-miR-20b-3p, hsa-miR-212-5p, hsa-miR-23a-3p, hsa-miR-23b-3p, hsa-miR-23c, hsa-miR-302a-3p, hsa-miR-302b-3p, hsa-miR-302d-3p, hsa-miR-302e, hsa-miR-320b, hsa-miR-320c, hsa-miR-320d, hsa-miR-372-3p, hsa-miR-373-3p, hsa-miR-4262, hsa-miR-4429, hsa-miR-4770, hsa-miR-5195-3p, hsa-miR-520a-5p,
hsa-miR-520b-3p, hsa-miR-520c-3p, hsa-miR-520d-5p, hsa-miR-520e-3p, hsa-miR-520f-3p, hsa-miR-543, hsa-miR-6088, hsa-miR-670-5p, hsa-miR-93-3p
